Organism: Saccharomyces cerevisiae S288C
Source: Alliance of Genome Resources disease annotations
Evidence codes: IEA electronic annotation

Associated genes (1):
- SEC18 (AAA family ATPase SEC18): implicated via orthology, IEA based on NSF (Hsa)

Disease: developmental and epileptic encephalopathy 96
A developmental and epileptic encephalopathy characterized by onset of seizures in the first days or weeks of life that has material basis in heterozygous mutation in the NSF gene on chromosome 17q21.
Identifier: DOID:0070377
Synonyms: DEE96
Parent terms: is a autosomal dominant disease; is a developmental and epileptic encephalopathy
